# TCF23 (transcription factor 23)

Organism: Homo sapiens
Source: DoRothEA, low-confidence levels D and E
Confidence scale: A (highest, curated) to E (lowest, predicted from motifs or co-expression)

Confidence E, negative mode of regulation (80):
ADGRA2, ANKS4B, ASIC1, B3GNT9, C1R, C2, C3, CA5A, CAPN5, CCDC80, CD6, CDON, CERCAM, CFB, CFI, CGREF1, CLEC11A, CLSTN3, COL1A1, COL5A1, CPXM1, CRMP1, CROCC2, DNAJC22, DYDC1,
EMILIN1, EXOC3L4, FAM20A, FLRT2, FMO1, FRMPD3, GALNT16, GAS2L3, GLT8D2, GPR161, GPR68, HDAC10, HHIPL1, HTR2B, ICMT, IGFN1, KCP, KIAA1210, KIAA2012, LRRN2, MAN1C1, MGAT4C, MMP23B, MRC2, NDUFA3,
NFIX, NID2, NPHS1, NRXN2, NUGGC, OAF, OMG, PCDHB13, PCOLCE, PREB, PRND, PTK7, RBP5, RET, RIMBP2, SFRP2, SFRP4, SHANK1, SLC13A5, SLC16A2, SLC45A3, SLITRK2, SMO, SPON2, SSC5D,
TDO2, TNFSF13B, WT1, ZC3H11D, ZNF556
